Compounds and their targets, Probes & Drugs
Organism: Homo sapiens
Each line gives the genes, then the name.

EPHX2 (biochemical pActivity 6.52); EPHX1 (biochemical pActivity 6.52) -> PD179438
EPHX2 (biochemical pActivity 6.55) -> PD179422
EPHX2 (biochemical pActivity 6.57) -> PD179315
EPHX2 (biochemical pActivity 6.63) -> N-(3-Methoxybenzyl)Palmitamide
EPHX2 (biochemical pActivity 6.7) -> WAY-323591
EPHX2 (biochemical pActivity 6.77) -> PD187004
EPHX2 (biochemical pActivity 6.82) -> PD186589
EPHX2 (biochemical pActivity 6.86) -> PD179416
EPHX2 (biochemical pActivity 6.87) -> PD217204
EPHX2 (biochemical pActivity 6.89) -> PD179423
EPHX2 (biochemical pActivity 6.89) -> PD179628
EPHX2 (biochemical pActivity 6.92) -> N-(4,4-Diphenyl-butyl)-nicotinamide
EPHX2 (biochemical pActivity 6.98) -> PD179434
EPHX2 (biochemical pActivity 7.0) -> PD179409
EPHX2 (biochemical pActivity 7.0) -> PD180270
EPHX2 (biochemical pActivity 7.04); FAAH (biochemical pActivity 4.99) -> PD125469
EPHX2 (biochemical pActivity 7.08) -> PD179430
EPHX2 (biochemical pActivity 7.1) -> PD179326
EPHX2 (biochemical pActivity 7.18) -> PD179327
EPHX2 (biochemical pActivity 7.23); ALOX5 (cellular pActivity 6.9) -> EP6
EPHX2 (biochemical pActivity 7.27; cellular pActivity 6.48) -> PD189800
EPHX2 (biochemical pActivity 7.28; cellular pActivity 4.42) -> PD189932
EPHX2 (biochemical pActivity 7.31) -> PD179319
EPHX2 (biochemical pActivity 7.34) -> PD179321
EPHX2 (biochemical pActivity 7.35) -> PD181930
EPHX2 (biochemical pActivity 7.37) -> PD178800
EPHX2 (biochemical pActivity 7.37) -> PD179320
EPHX2 (biochemical pActivity 7.4) -> PD178798
EPHX2 (biochemical pActivity 7.41) -> PD178932
EPHX2 (biochemical pActivity 7.42) -> PD178866
EPHX2 (biochemical pActivity 7.43) -> PD217184
EPHX2 (biochemical pActivity 7.48; cellular pActivity 6.73) -> PD189813
EPHX2 (biochemical pActivity 7.51) -> PD186825
EPHX2 (biochemical pActivity 7.52); CYP2C9 (biochemical pActivity 5.0) -> PD189943
EPHX2 (biochemical pActivity 7.54) -> PD179394
EPHX2 (biochemical pActivity 7.54) -> PD216966
EPHX2 (biochemical pActivity 7.55) -> PD179419
EPHX2 (biochemical pActivity 7.55) -> PD189812
EPHX2 (biochemical pActivity 7.55) -> PD189944
EPHX2 (biochemical pActivity 7.56) -> PD179426
